Factor: rump (rumpelstiltskin)
Species: Drosophila melanogaster
Database: GTRD 18.06
Method: at least one ChIP-seq meta-cluster of the factor in the promoter, -1000 to +100 bp from the transcription start site

Bound genes (61):
- Atpalpha (Na pump alpha subunit)
- boi (brother of ihog)
- Bx (Beadex)
- CG11714 (uncharacterized protein)
- CG12057 (uncharacterized protein)
- CG12115 (uncharacterized protein)
- CG13248 (uncharacterized protein)
- CG13334 (uncharacterized protein)
- CG13707 (uncharacterized protein)
- CG14621 (uncharacterized protein)
- CG1468 (uncharacterized protein)
- CG17145 (uncharacterized protein)
- CG2082 (uncharacterized protein)
- CG30377 (uncharacterized protein)
- CG32301 (uncharacterized protein)
- CG33453 (uncharacterized protein)
- CG34457 (uncharacterized protein)
- CG42711 (uncharacterized protein)
- CG43072 (uncharacterized protein)
- CG4459 (uncharacterized protein)
- CG6421 (uncharacterized protein)
- CG6429 (uncharacterized protein)
- CG6933 (uncharacterized protein)
- CG7120 (uncharacterized protein)
- CG7460 (uncharacterized protein)
- CG8613 (uncharacterized protein)
- Cnx99A (Calnexin 99A)
- Cpr62Ba (Cuticular protein 62Ba)
- CR45033 (pseudo)
- DptA (Diptericin A)
- Fatp3 (Fatty acid transport protein 3)
- FBgn0025683
- FBgn0039177
- FBgn0265180
- FBgn0265191
- Fuca (alpha-L-fucosidase)
- Gdap2 (Gdap2)
- Gs1 (Glutamine synthetase 1)
- GstD11 (Glutathione S transferase D11)
- His-Psi:CR31614 (pseudo)
- lncRNA:CR43911 (long non-coding RNA:CR43911)
- lncRNA:CR44503 (long non-coding RNA:CR44503)
- lncRNA:CR46258 (long non-coding RNA:CR46258)
- lncRNA:yar (yellow-achaete intergenic RNA)
- LysB (Lysozyme B)
- mir-34 (mir-34 stem loop)
- mir-4985 (mir-4985 stem loop)
- Paip2 (polyA-binding protein interacting protein 2)
- Prip (prip)
- rho-6 (rhomboid-6)
- RhoGEF3 (Rho guanine nucleotide exchange factor 3)
- sals (sarcomere length short)
- shn (schnurri)
- Shrm (Shroom)
- snoRNA:2R:9445205 (ncRNA)
- snoRNA:2R:9445410 (ncRNA)
- snoRNA:Psi28S-1153 (ncRNA)
- snRNA:U5:63BC (small nuclear RNA U5 at 63BC)
- spir (spire)
- ush (u-shaped)
- wgn (wengen)
